Gene set: renal glomerulus
Species: Danio rerio
Database: FishEnrichr library Phenotype GeneRIF
Set type: genes linked to the term through PubMed papers that mention both

Genes (11):
brca2 cd2ap dre-mir-143-1 elmo1 npnta srgap2 tnksa tnksb usp40 wt1a wt1b
